MOSPD2 (Homo sapiens): relations recorded in MSigDB transcription factor motif sets

MOSPD2 has its expression controlled by AHR; CEBPA; CEBPB; FOXO4; NR2F2; NR3C1; PBX1; SOX5; SOX9.